PHGDH deficiency
Xenopus laevis, Alliance of Genome Resources disease annotations

A serine deficiency that has material basis in deficiency of phosphoglycerate dehydrogenase which results in a disruption of L-serine biosynthesis.

Identifier: DOID:0050722
Synonyms: PHGDHD; phosphoglycerate dehydrogenase deficiency
Parent terms: is a serine deficiency; is a microcephaly; is a visual epilepsy; is a carbohydrate metabolic disorder; is a Psychomotor Disorders
Evidence codes: IEA electronic annotation

Associated genes (2):
- phgdh.S (phosphoglycerate dehydrogenase S homeolog): implicated via orthology, IEA based on PHGDH (Hsa)
- phgdh.L (phosphoglycerate dehydrogenase L homeolog): implicated via orthology, IEA based on PHGDH (Hsa)
